# pre miRNA processing defective

Organism: Caenorhabditis elegans
Source: WormBase phenotype annotations

The production of mature miRNA from pre-miRNA is significantly deficient compared to controls. Deficiencies in this process can result in the accumulation of pre-miRNA species and or the absence or smaller amount of mature miRNA compared to controls.

Genes whose perturbation gives this phenotype (4):
- alg-2 (Protein argonaute-1): (allele) WBPaper00029211; (RNAi) WBPaper00041416
- alg-1 (Protein argonaute-1): (RNAi) WBPaper00041416
- T07D3.11 (ncRNA): (allele) WBPaper00029211
- T07D3.10 (ncRNA): (allele) WBPaper00029211

Identifier: WBPhenotype:0002155
Parent terms: is a RNA processing variant; is a miRNA biogenesis defective
